Gene set: Cardiac defects
Species: Homo sapiens
Database: Enrichr library DisGeNET
Set type: genes associated with a disease
Resource: https://www.disgenet.org

Genes (56):
ABCC8 ACE ALDH2 CBL CHD7 CITED2 CPS1 DGCR DGCR2 DYRK1A ELANE EPOR ERBB4 FBLN7 FGFR2 FLNA GATA4 GCK GDF1 HAND2 HEY2 HIC2 HIF1A HPX JAG1
KLF13 LMNA MMP14 MMP2 MTHFR MYOT NKX2-6 NOS3 NOTCH1 OSR1 PTPN11 RCAN1 SCN5A SETD2 SOS1 SOX7 SPNS2 SRF STRA6 TAB2 TBX1 TBX5 TCF21 TCOF1 TEK
TMEM87B TXNRD2 VANGL2 VEGFA WNK1 ZIC3
